Organism: Homo sapiens
Source: DSigDB
Evidence: approved drug, PubChem bioassay activity

Targets (2):
- GMNN (geminin DNA replication inhibitor): Potency 0.0052 uM
- ATM (ATM serine/threonine kinase): Potency 39.8107 uM

Compound: Permethrin
